Organism: Gallus gallus
Source: Gene Ontology annotations
Aspect: cellular component
Evidence codes: IBA biological aspect of ancestor; IEA electronic annotation

Genes annotated directly (2):
- B2M (beta-2-microglobulin): part of, IBA
- CD74 (CD74 molecule): part of, IEA

Genes annotated directly: part of, IEA; IBA (10):
A0A8V0X9R3, BLB1, BLB2, DMA, DMB1, DMB2, MHCY2B1, MHCY2B2, MHCY2B7, P23068

GO term: MHC class II protein complex
A transmembrane protein complex composed of an MHC class II alpha and MHC class II beta chain, and with or without a bound peptide or polysaccharide antigen.
Identifier: GO:0042613
Parent terms: is a MHC protein complex
